Organism: Homo sapiens
Source: Harmonizome dataset GO Biological Process Annotations
Set type: biological process
Association: gene-biological process associations from curated gene annotations
Measurement: association by literature curation

Genes (23):
ADM, APOA1, APOA5, APOD, APOE, BCL2, CHL1, CSPG5, CTNNA1, GFAP, ISL1, JAK2, JAM3, JUN, MATN2, NEFL, NREP, OMG, RTN4RL1, RTN4RL2, TNC, TSPO, ULK1

Set: neuron projection regeneration
The regrowth of neuronal processes such as axons or dendrites in response to their loss or damage. (Gene Ontology, GO_0031102)
Link: http://amigo.geneontology.org/amigo/term/GO:0031102
